microRNA set: GEN1
Species: Homo sapiens
Database: miEAA, miRTarBase mature

microRNAs (54):
hsa-miR-1910-3p, hsa-miR-4684-5p, hsa-miR-4728-5p, hsa-miR-1827, hsa-miR-650, hsa-miR-377-5p, hsa-miR-6883-5p, hsa-miR-155-5p, hsa-miR-30b-3p, hsa-miR-7106-5p, hsa-miR-455-3p, hsa-miR-4647, hsa-miR-323a-5p, hsa-miR-149-3p, hsa-miR-6779-5p, hsa-miR-4662b, hsa-miR-5584-5p, hsa-miR-5002-5p, hsa-miR-6086, hsa-miR-3144-3p, hsa-miR-490-3p, hsa-miR-3675-3p, hsa-miR-875-5p, hsa-miR-3692-3p, hsa-miR-192-5p,
hsa-miR-605-5p, hsa-miR-4762-5p, hsa-miR-6499-3p, hsa-miR-3612, hsa-miR-6780a-5p, hsa-miR-6076, hsa-miR-6789-3p, hsa-miR-652-3p, hsa-miR-4426, hsa-miR-3192-5p, hsa-miR-2467-3p, hsa-miR-215-5p, hsa-miR-6516-5p, hsa-miR-6511a-5p, hsa-miR-6785-5p, hsa-miR-3689a-3p, hsa-miR-4668-3p, hsa-miR-3689b-3p, hsa-miR-1273h-5p, hsa-miR-6807-5p, hsa-miR-6799-5p, hsa-miR-876-3p, hsa-miR-4668-5p, hsa-miR-889-3p, hsa-miR-7851-3p,
hsa-miR-3689c, hsa-miR-4257, hsa-miR-6797-3p, hsa-miR-5700
